Organism: Xenopus tropicalis
Source: Alliance of Genome Resources disease annotations
Evidence codes: IEA electronic annotation

Associated genes (2):
- atp6v1a (ATPase H+ transporting V1 subunit A): implicated via orthology, IEA based on ATP6V1A (Hsa)
- atp6v1al (ATPase, H+ transporting, lysosomal 70kDa, V1 subunit A like): implicated via orthology, IEA based on ATP6V1A (Hsa)

Disease: developmental and epileptic encephalopathy 93
A developmental and epileptic encephalopathy characterized by delayed psychomotor development, early-onset refractory seizures, and impaired intellectual development that has material basis in heterozygous mutation in the ATP6V1A gene on chromosome 3q13.31.
Identifier: DOID:0112275
Synonyms: DEE93; IECEE3; infantile or early childhood epileptic encephalopathy 3
Parent terms: is a autosomal dominant disease; is a developmental and epileptic encephalopathy
